# abnormality of the acetabulum

Organism: Homo sapiens
Source: Harmonizome dataset HPO Gene-Disease Associations
Set type: phenotype
Association: gene-phenotype associations by mapping disease genes to disease phenotypes
Measurement: association by data aggregation

An abnormality of the acetabulum, i.e., the Acetabular part of hip bone, which together with the head of the femur forms the hip joint. (Human Phenotype Ontology, HP_0003170)

Genes (33):
DYNC2I1 CANT1 COL1A2 GLB1 FKBP10 FBN1 SMARCAL1 RAB23 GNPTAB GUSB EIF4A3 ARSB INPPL1 COL2A1 TRPV4 CPAP COL10A1 AP3B1 DYM SMAD3 SERPINF1 HYAL1 HOXA11 HSPG2 MMP2
SLC26A2 GATA1 SLC35D1 COL1A1 MATN3 FLNB CRTAP DYNC2H1

Link: http://compbio.charite.de/hpoweb/showterm?id=HP:0003170
